# hair plate of prothoracic coxa

Organism: Drosophila melanogaster
Source: Alliance of Genome Resources curated wild-type expression

Hair plate found on the coxa of the adult prothoracic leg.

Genes expressed here (1):
- smid (smallminded): (adult stage, in situ reporter) PMID:8788252

Identifier: FBbt:00100303
Parent terms: is a hair plate of coxa; is a prothoracic leg hair plate; part of prothoracic coxa
